photoreceptor cell development
Danio rerio, ZFIN single-gene phenotypes, by affected structure or process

Development of a photoreceptor, a cell that responds to incident electromagnetic radiation, particularly visible light.

Identifier: GO:0042461
Synonyms: photoreceptor morphogenesis
Parent terms: is a neuron development; part of photoreceptor cell differentiation
Child terms with annotated genes: photoreceptor cell morphogenesis (4); photoreceptor cell outer segment organization (11); eye photoreceptor cell development (9)
Aspect: biological process

Genes whose perturbation gives this phenotype (3):
- dnase1l1l (deoxyribonuclease I-like 1-like): (process quality) WT + MO1-dnase1l1l ZDB-PUB-140817-3
- rp2 (RP2 activator of ARL3 GTPase): (disrupted) WT + MO3-rp2 ZDB-PUB-110713-46
- cdipt (CDP-diacylglycerol--inositol 3-phosphatidyltransferase (phosphatidylinositol synthase)): (disrupted) cdipt<nt9/nt9> ZDB-PUB-050318-11

Further genes annotated to more specific terms (21):
eys, pdzd7a, rpgrip1, ninl, si:ch211-185a18.2, kif3a, cc2d2a, cplx4a, prkci, dync1h1, nek2, ahi1, ift70, rpgrb, bbs4, rab8a, pard3ab, kif7, kif17, chd7, kif3b
